Hemorrhage NOS
Homo sapiens, Enrichr library PheWeb 2019

Set type: genes mapped to variants associated with a trait
Resource: http://pheweb.sph.umich.edu/

Genes (14):
TRIM5, PRRC2C, PLSCR5, PREX2, C8G, MAF, PSRC1, KIAA1217, ZBTB18, CDH2, IRS2, PMP22, DENND1B, TRAF2
